Organism: Homo sapiens
Source: DSigDB
Evidence: PubChem bioassay activity

Targets (2):
- RXRA (retinoid X receptor alpha): Potency 35.4813 uM
- NFE2L2 (NFE2 like bZIP transcription factor 2): Potency 54.4827 uM

Compound: Biphenyl
